Organism: Mus musculus (genes given as human orthologs)
Source: Harmonizome dataset Allen Brain Atlas Adult Mouse Brain Tissue Gene Expression Profiles
Set type: tissue
Association: gene-tissue associations by differential expression of gene across tissues
Measurement: gene expression by in situ hybridization

High expression (301):
SLC44A2, LY6D, TDP1, PRC1, TRIM65, DPY19L2, PTGER3, PHIP, CIITA, DCAKD, RANBP6, NXT2, BZW1, C1QL2, CLVS2, GTSF1, RCC2, ACBD7, SPON1, NGRN, SULT6B1, FABP4, TAF1A, BCL7A, ARSJ,
EHD1, REEP2, UBALD2, MARCHF11, CYP7B1, TNF, PPIE, KLHL22, NELL1, SREK1, ACTL9, PDS5A, SACK1G, MED17, LAPTM5, ARL5B, DGKI, SLC7A13, FNIP2, RFX6, NFAM1, FBXO24, RLN1, TBC1D22A, ATXN7L2,
NUDT13, KLHL32, LYG2, NPHS1, CERS6, NSMCE4A, TAB2, TNFRSF25, KMT5A, SLC29A1, GPR34, IL1RAP, BLTP2, MAP3K14, GNGT2, VPS13C, EZH1, IRAK1BP1, WDR64, RASL10A, PABPC5, TRIM11, CYP2C9, NDUFS3, SAFB2,
ERBIN, SBF1, THG1L, TNC, SEC24D, MIB2, CDC23, CHDH, FBXO21, LRRTM4, NSF, PCDHA5, ABHD13, TUBD1, RGS16, STAG3, SORBS1, ZCCHC7, TARDBP, DHX35, TMEM258, POU4F3, IL10, NSUN7, RSL1D1,
GDPD4, METTL8, DDX41, SPOCK3, WDR43, GPN1, KNTC1, FZD5, CRLF1, CRY1, CCBE1, HDAC1, TRIT1, YBEY, SLITRK3, TRPC6, VGLL2, KYNU, DIXDC1, ZNF566, TCF7L2, UBE2D1, ARCN1, LCT, AKR1C4,
GPR151, LZTR1, IGSF23, U2SURP, BOD1L1, FAM161B, TSPAN32, DCTN2, C19orf18, IPPK, CPD, PRKG2, STX5, SLC66A2, NCAPD3, C19orf38, MMP10, PIAS2, REV1, CCDC85A, NTNG1, TDO2, WAC, EPHA7, SNX15,
BTBD16, WFIKKN1, VPS45, TSPOAP1, AMTN, SLC44A5, TCP11L2, METTL5, SF3A3, RAMP3, DGKA, KLF13, CHFR, CARMIL1, DSP, CTNND1, ZDHHC22, ADRA2B, NPR2, SPACA7, GRID2IP, GABRA4, RNF169, SENP2, TANC1,
CENPI, PROX1, CNOT10, TTC19, MED25, DHX32, CDH19, SLC25A51, TIAL1, NUP37, ACOT13, F2RL2, ADGRF5, SUPV3L1, EPHA1, GCDH, GLRX2, SPICE1, ADARB1, SLC41A2, PYGL, IFT20, EMG1, SHISA9, NT5DC3,
AGFG1, NTF3, MCM4, NECAP2, TTC13, BOK, POPDC2, TNFRSF18, KRT15, ZPLD1, SHPRH, SPAG4, OR52B2, SLC7A14, TMPRSS3, EPHA2, NOXRED1, MSH5, ZSWIM4, GALNT17, CCDC136, PROS1, EDEM2, PLK5, C16orf96,
LRFN5, EIF3H, MED12L, GCKR, ARAP3, GTPBP10, GPR12, AGXT2, SIPA1L3, MTR, TMEM150A, SCN2B, ADAMDEC1, SMARCD2, WDR91, FCER1A, SLC24A3, PPFIA2, CDC40, IRAG1, ZMYND19, ODF1, NSMCE2, OR1I1, LRRTM1,
SP1, SYS1, NOL4L, TAFA4, CEL, TTLL6, LHFPL2, TNFAIP6, IFT57, HTR4, POU5F1, CHML, ZMAT4, IFITM5, FOXO1, SLC4A7, FAM110B, OR4Q3, CXCL6, KLHL11, CD93, GID4, ARL5C, KATNA1, MB21D2,
ST6GALNAC3, STXBP6, USP13, TTC36, SEPTIN10, SAMD5, NARF, PLEKHG1, CACNA1C, NEIL1, MEIOB, RWDD3, RBM15, SNTB2, BRPF1, PRDM5, DDX4, LRP2, DOCK11, PTPN3, CAPN13, ZBTB17, RNF141, SCUBE2, KCNC2,
CHRNA4

Low expression (182):
SLC25A31, ANXA4, FAM76B, COX4I2, CFAP58, FGF6, NR2F2, TADA2A, ART3, SYNC, CCDC54, CYP2U1, ZDHHC19, ALDH1L2, SLC51A, TRARG1, ZNF208, PDIA3, ZSWIM3, PIK3C2A, TAS2R13, GSTA3, GP6, LYZL4, TFF3,
GPRIN2, ABCB4, AKR1C3, TMEM117, MMP11, EPX, CYTH4, ANKRD29, POLH, FRG1, FGF4, SLC45A2, HOXA6, GUCY2C, L3HYPDH, RAB22A, CCDC83, AP3S2, ITGAD, CCDC42, CFAP68, KRT84, FOXD3, CCT6B, DHH,
IBSP, SLC35F6, ZCCHC4, ZNF518A, ARHGAP26, DMP1, NPFF, ING5, DENND3, RPP21, AGRP, BOC, PLET1, CCT8L2, CBLC, EXOSC6, BTK, TRMT9B, FFAR4, GCNT1, CCDC122, ZNF688, SKAP1, EPB41L5, CLCC1,
REX1BD, VANGL2, SLC5A11, CNTLN, SMPX, C1orf56, ETNK2, C1orf115, MAPK12, SEMA3A, CYB5R1, CRIPTO, RPN1, ZCWPW2, PIGK, PRKAB1, NBEAL2, NIPBL, AOX1, TNFRSF11B, PGD, ALPG, ZNF618, RAB2B, SDF2L1,
BCR, MAGEB5, TRIM50, B3GNT7, EPB42, TMPRSS5, PON3, ZDHHC2, TENT5D, GJD4, GPR87, PID1, GHRH, TLX2, ALKBH1, CREB3L3, HMOX1, CCL22, NAALAD2, DBT, PILRB, CEBPE, POU2AF3, OAS1, ADH1C,
HSD17B14, ANKK1, SNX5, AFF1, TMC2, RPAP1, MSH4, CCL1, TMEM69, ATAD2B, NUAK1, UBL5, TBL1X, CLHC1, CFAP65, TEX22, CCKBR, INSRR, COL7A1, CLYBL, GNG13, MS4A6A, CA13, CLU, LRRC72,
LAIR1, TMEM255B, GARIN2, NOP9, PCSK9, C1GALT1, FANCG, CWC15, CFAP206, CD207, CHST4, COL6A1, FOXA3, ESS2, C1orf74, SMC1B, TSR3, CD19, SPMIP3, ABCC6, USP43, NRAS, ERAS, SUSD3, TAS2R46,
PPP2R1B, ELOC, SLC33A1, LAT2, MYOZ1, ASB9, CDKL4

Gene set: lateral part of PcP
